Organism: Danio rerio
Source: FishEnrichr library GO Biological Process GeneRIF
Set type: genes linked to the term through PubMed papers that mention both

Genes (12):
- sparc (secreted protein, acidic, cysteine-rich (osteonectin))
- pax8 (paired box 8)
- sox3 (SRY-box transcription factor 3)
- fgf3 (fibroblast growth factor 3)
- fgf10a (fibroblast growth factor 10a)
- pax2a (paired box 2a)
- sox2 (SRY-box transcription factor 2)
- fgf10b (fibroblast growth factor 10b)
- dlx3b (distal-less homeobox 3b)
- fgf8a (fibroblast growth factor 8a)
- rln1 (relaxin 1)
- foxi1 (forkhead box i1)

Gene list: otic placode formation (GO:0043049)
